Organism: Homo sapiens
Source: Gene Ontology annotations
Aspect: biological process
Evidence codes: IDA direct assay; IEA electronic annotation; IEP expression pattern; ISS sequence or structural similarity

Genes annotated directly (8):
- DLG4 (discs large MAGUK scaffold protein 4): involved in, ISS (occurs in neuron); IEA
- CYP11B2 (cytochrome P450 family 11 subfamily B member 2): involved in, IEP PMID:19342457
- DLG2 (discs large MAGUK scaffold protein 2): involved in, ISS (occurs in neuron); IEA
- CYP11B1 (cytochrome P450 family 11 subfamily B member 1): involved in, IEP PMID:19342457
- NEK7 (NIMA related kinase 7): involved in, ISS; IEA
- CACNA1H (calcium voltage-gated channel subunit alpha1 H): involved in, IEP PMID:19342457
- CRHBP (corticotropin releasing hormone binding protein): involved in, IDA PMID:21624661
- SLC12A2 (solute carrier family 12 member 2): involved in, ISS (occurs in astrocyte of the cerebral cortex; occurs in cerebral cortex); ISS (occurs in astrocyte)

Genes annotated directly: involved in, IEA (4):
KCNJ10, NPTX1, SOD1, STK39

GO term: cellular response to potassium ion
Any process that results in a change in state or activity of a cell (in terms of movement, secretion, enzyme production, gene expression, etc.) as a result of a potassium ion stimulus.
Identifier: GO:0035865
Synonyms: cellular response to K+ ion; cellular response to potassium
Parent terms: is a response to potassium ion; is a cellular response to metal ion
